Organism: Homo sapiens
Source: Enrichr library Rummagene transcription factors
Set type: gene sets mined from supplementary tables of open-access papers
Resource: https://rummagene.com/

Genes (168):
ACTC1, ANKRD63, APBA2, AQR, ARHGAP11A, ATP10A, AVEN, B2M, BAHD1, BLOC1S6, BMF, BUB1B, BUB1B-PAK6, CAPN3, CATSPER2, CCDC32, CCDC9B, CCNDBP1, CDAN1, CDIN1, CHAC1, CHRFAM7A, CHRM5, CHRNA7, CHST14,
CKMT1A, CKMT1B, CTDSPL2, CYFIP1, DISP2, DLL4, DNAJC17, DPH6, DUOX1, DUOX2, DUOXA1, DUOXA2, EHD4, EIF2AK4, EIF3J, ELL3, EMC4, EMC7, ENTREP2, EPB42, EXD1, FAN1, FMN1, FRMD5, FSIP1,
GABRA5, GABRB3, GABRG3, GANC, GATM, GCHFR, GJD2, GOLM2, GPR176, GREM1, HAUS2, HERC2, HYPK, INO80, ITPKA, IVD, JMJD7, JMJD7-PLA2G4B, KATNBL1, KLF13, KNL1, KNSTRN, LCMT2, LPCAT4, LRRC57,
LTK, MAGEL2, MAP1A, MAPDA, MAPKBP1, MEIS2, MFAP1, MGA, MKRN3, MTMR10, NDN, NDUFAF1, NIPA1, NIPA2, NOP10, NSMCE3, NUSAP1, NUTM1, OCA2, OIP5, OR4M1, OR4M2, OR4M2B, OR4N2, OR4N4,
OR4N4C, OTUD7A, PAK6, PATL2, PDIA3, PHGR1, PLA2G4B, PLA2G4D, PLA2G4E, PLA2G4F, PLCB2, PPIP5K1, PPP1R14D, RAD51, RASGRP1, RHOV, RMDN3, RPAP1, RPUSD2, RTF1, RYR3, SCG5, SEMA6D, SERF2, SERINC4,
SHF, SLC12A6, SLC24A5, SLC28A2, SLC30A4, SNAP23, SNRPN, SNURF, SORD, SPG11, SPINT1, SPRED1, SPTBN5, SQOR, SRP14, STARD9, STRC, STRCP1, TERB2, TGM5, TGM7, THBS1, TJP1, TMCO5A, TMEM62,
TMEM87A, TP53BP1, TRIM69, TRPM1, TSLIG3B, TTBK2, TUBGCP4, TUBGCP5, TYRO3, UBE3A, UBR1, VPS18, VPS39, WDR76, ZFYVE19, ZNF106, ZNF770, ZSCAN29

Gene set: PMC8046804-41467 2021 22478 MOESM11 ESM.xlsx-Del AA-TCGA-Unnamed 17 TEAD1
Study: PMC8046804
